Compounds and their targets, Probes & Drugs
Organism: Homo sapiens

ilacirnon: CYP3A4 (biochemical pActivity 4.7); CCR2 (antagonist; biochemical pActivity 8.3; drug target)
LIQUIRITIGENIN DIMETHYL ETHER: CYP3A4 (biochemical pActivity 4.7); CYP19A1 (biochemical pActivity 5.73); MAOB (cellular pActivity 5.14)
A-1165442: CYP3A4 (biochemical pActivity 4.7); CYP2D6 (biochemical pActivity 5.31); TRPV1 (antagonist; biochemical pActivity 8.05; cellular pActivity 8.05)
PD192040: CYP3A4 (biochemical pActivity 4.7); SCN5A (biochemical pActivity 5.29; cellular pActivity 5.29); SCN9A (biochemical pActivity 7.94; cellular pActivity 7.94)
PD192029: CYP3A4 (biochemical pActivity 4.7); SCN9A (biochemical pActivity 6.47; cellular pActivity 6.47)
PD192030: CYP3A4 (biochemical pActivity 4.7); SCN9A (biochemical pActivity 7.15; cellular pActivity 7.16)
PD192045: CYP3A4 (biochemical pActivity 4.7); SCN9A (biochemical pActivity 7.16; cellular pActivity 7.16)
PD192096: CYP3A4 (biochemical pActivity 4.7); SCN9A (biochemical pActivity 7.24; cellular pActivity 7.24)
PD192147: CYP3A4 (biochemical pActivity 4.7); SCN9A (biochemical pActivity 7.31; cellular pActivity 7.31)
PD192038: CYP3A4 (biochemical pActivity 4.7); SCN9A (biochemical pActivity 7.38; cellular pActivity 7.38)
PD192022: CYP3A4 (biochemical pActivity 4.7); SCN9A (biochemical pActivity 7.54; cellular pActivity 7.54)
PD192037: CYP3A4 (biochemical pActivity 4.7); SCN9A (biochemical pActivity 7.67; cellular pActivity 7.67)
PD192034: CYP3A4 (biochemical pActivity 4.7); SCN9A (biochemical pActivity 7.85; cellular pActivity 7.85)
PD192039: CYP3A4 (biochemical pActivity 4.7); SCN9A (biochemical pActivity 8.08; cellular pActivity 8.08)
P2Y14R antagonist 1: CYP3A4 (biochemical pActivity 4.71); P2RY6 (cellular pActivity 4.05); P2RY14 (antagonist; biochemical pActivity 9.22; cellular pActivity 9.22)
DIHYDROXYBERGAMOTTIN: CYP3A4 (biochemical pActivity 4.74)
MK-3697: CYP3A4 (biochemical pActivity 4.74); HCRTR1 (antagonist; biochemical pActivity 5.47; cellular pActivity 5.57); HCRTR2 (antagonist; biochemical pActivity 8.98; cellular pActivity 8.38)
PD174903: CYP3A4 (biochemical pActivity 4.75); CYP1A2 (biochemical pActivity 5.37); GRM5 (cellular pActivity 7.57)
PD229819: CYP3A4 (biochemical pActivity 4.75); CYP2C19 (biochemical pActivity 7.45)
PD134240: CYP3A4 (biochemical pActivity 4.76); ROCK1 (biochemical pActivity 8.37)
PD192117: CYP3A4 (biochemical pActivity 4.77); SCN9A (biochemical pActivity 6.68; cellular pActivity 6.68)
CLOVANEDIOL DIACETATE: CYP3A4 (biochemical pActivity 4.8)
ARTHONIOIC ACID: CYP3A4 (biochemical pActivity 4.8)
CID-2858522: CYP3A4 (biochemical pActivity 4.8)
Tributyl phosphate: CYP3A4 (biochemical pActivity 4.8)
Y-27152: CYP3A4 (biochemical pActivity 4.8); ALOX15 (biochemical pActivity 4.6)
PD132433: CYP3A4 (biochemical pActivity 4.8); LEF (biochemical pActivity 4.9); MAPK1 (biochemical pActivity 4.4)
BIS(2-ETHYLHEXYL) PHTHALATE: CYP3A4 (biochemical pActivity 4.8); LEF (biochemical pActivity 5.1); ALDH1A1 (biochemical pActivity 4.65)
BENFLURALIN: CYP3A4 (biochemical pActivity 4.8); MAPT (biochemical pActivity 4.6); MAPK1 (biochemical pActivity 4.8)
Caffeoyl alcohol: CYP3A4 (biochemical pActivity 4.8); RECQL (biochemical pActivity 4.4); ALDH1A1 (biochemical pActivity 4.55)
TOLUENE DIISOCYANATE: CYP3A4 (biochemical pActivity 4.8); RORC (biochemical pActivity 5.0); TRPA1 (cellular pActivity 5.0)
(-)-cubebinin: CYP3A4 (biochemical pActivity 4.82)
(-)-cubebininolide: CYP3A4 (biochemical pActivity 4.83)
PD134239: CYP3A4 (biochemical pActivity 4.83); ROCK1 (biochemical pActivity 8.1)
WAY-334305: CYP3A4 (biochemical pActivity 4.85); CYP2C19 (biochemical pActivity 5.2)
ESCHOLTZINE: CYP3A4 (biochemical pActivity 4.87); HTR1A (cellular pActivity 5.09)
Nampt activator-4: CYP3A4 (biochemical pActivity 4.87); NAMPT (biochemical pActivity 7.16)
GIREDESTRANT: CYP3A4 (biochemical pActivity 4.88); KCNH2 (cellular pActivity 5.21); ESR1 (degrader, antagonist; biochemical pActivity 10.3; cellular pActivity 10.3; drug target)
VORICONAZOLE: CYP3A4 (biochemical pActivity 4.89); CYP2C9 (biochemical pActivity 4.85); CYP2C19 (biochemical pActivity 4.82)
METAMECONINE: CYP3A4 (biochemical pActivity 4.9)
